V4L.pppp
Caenorhabditis elegans, Alliance of Genome Resources curated wild-type expression

post-embryonic cell of pedigree V4L.pppp

Identifier: WBbt:0007438
Parent terms: is a post-embryonic cell

Genes expressed here (1):
- lin-42 (PAS domain-containing protein;Period protein homolog lin-42): (Nematoda Life Stage, in situ reporter) PMID:10550049
